# NCI-H1838

Organism: Homo sapiens
Source: Harmonizome dataset Klijn et al., Nat. Biotechnol., 2015 Cell Line Gene CNV Profiles
Set type: cell line
Association: gene-cell line associations by copy number variation of gene across cell lines
Measurement: copy number variation by microarray

disease: adenocarcinoma; non-small cell lung cancer (Cell Line Ontology, CLO_0008023)

High copy number (1643):
RAB33B, GSDME, LOC442497, GUSBP5, AGMO, CHST12, MAML3, NOAZFP, SMIM31, PCDH18, MIR297, IL15, FOXL3-OT1, INPP4B, APELA, MIR4648, FLJ44511, TLL1, PABPC4L, KLHL2, HDAC9, DDX60, GAB1, LOC100505938, SCOC-AS1,
LOC100507639, LINC00613, LINC00616, MGST2, SLC7A11-AS1, FSTL5, LINC00499, PDGFA, HPF1, LOC100131372, NOCT, ELMOD2, SETD7, NPY, PALS2, CLCN3, PER3P1, MGARP, NAA15, LFNG, COXFA4, GYPA, GYPB, GYPE, UCP1,
OSBPL3, FREM3, SMARCA5-AS1, SCOC, NEK1, SPOCK3, ELF2, RNF150, ICA1, DDX60L, GK3, TRIM60, TRIM61, CLGN, SMARCA5, ANXA10, NDUFC1, THSD7A, TBC1D9, TMEM192, BRAT1, TMEM106B, MGAT4D, PHF14, SLC7A11,
NPY5R, TKTL2, TMA16, CRPPA, NPY1R, FAM218A, FNIP2, SPMIP2, RAPGEF2, TMEM144, MIR3688-1, MIR3688-2, LOC646890, SOSTDC1, USP42, GLYATL3, UMAD1, ARL4A, MEOX2, MIR1302-6, CRPPA-AS1, SMYD1, FABP1, PRPS1L1, MIR4780,
KRCC1, MICALL2, LRRC72, CHLSN, KDELR2, PMS2CL, ZNF12, GPER1, SP8, RSPH10B2, CCZ1B, RPL23P8, ZNF853, ZDHHC4, GRID2IP, NUP42, KLHL7, KLHL7-DT, INTS15, GPNMB, IGF2BP3, MALSU1, SCIN, ABCB5, BZW2,
USP38, ITGB8, RPS2P32, TRA2A, MIR3139, HYCC1, CDCA7L, LOC541472, IL6, ANKMY2, CLK2P1, CCDC126, FAM221A, LOC100505921, AHR, SNX13, STK31, SNORD93, STEAP1B, TOMM7, LOC100506178, CYTH3, RAPGEF5, MIR1183, SP4,
SERTAD4BP, SYT16, ELFN1, IQCE, FAM220A, VWDE, COL28A1, FAM20C, NXPH1, CENPQ, LOC100128374, COX19, MIR4655, AGR3, GLCCI1, MIR4436A, ANKRD36BP2, LOC100132330, AGR2, TSPAN13, DGKB, ETV1, ANP32CP, MIR4454, NAF1,
MARCHF1, PPID, C4orf46, ETFDH, GRIA2, GLRB, GASK1B, TMEM184A, LOC100506098, MACC1, MACC1-AS1, TWIST1, FERD3L, SDK1, MMUT, OR2J2, OR2J3, TFAMP1, THNSL2, RPIA, PSMG3, PSMG3-AS1, LOC401296, ZFAND2A, CYP2W1,
TMEM196, LOC100507642, POLR1F, MIR3146, PPP2R5E, MIOS, C1GALT1, LOC100131257, RPA3, MIR3683, DNAH11, RHOJ, PALLD, MAFK, FOXK1, INTS1, EIF2AK1, AIMP2, LOC100128653, AP5Z1, CDRT15, GPR146, PMS2, OCM, RSPH10B,
CCZ1, ZNF815P, MIR339, LOC340017, PDGFC, LOC100505784, RXFP1, FLJ45831, UNCX, MIR4656, RADIL, MMD2, RNF216P1, PAPOLB, WIPI2, MIR548H1, SGPP1, RBAK, RBAK-RBAKDN, RBAKDN, GPHB5, MYOCD, MGC12916, HS3ST3B1, WDR89,
SPMIP4, CYCS, NPVF, KBTBD3, AASDHPPT, ZNF890P, CARD11, GAS7, SYNE2, GALNTL6, CD1B, GNA12, AMZ1, SLC29A4, TTYH3, GUCY1A2, RNF216-IT1, ACTB, ELAC2, RNF216, SLC35F4, LOC100506085, AADAT, CCDC198, MSMO1,
KCNH5, MFAP3L, ARMH4, TNRC18, EIF3B, FBXL18, MIR589, LOC100129484, FSCN1, FBXW10B, TRIM16, LOC100288712, CTSC, LRBA, HPVC1, MAD1L1, TMEM273, PRKAR1B, MAB21L2, RPS3A, SNORD73A, SH3D19, ALKBH8, CUL5, CWF19L2,
SLC35F2, RAB39A, SLN, MSANTD4, GRIA4, ELMOD1, LOC643923, LOC100506107, LOC100506122, HSP90AA6P, MIR4294, VSTM4, NPAT, LINC01095, LSM6, LOC345051, SH3RF1, ACAT1, FAM170B-AS1, FAM170B, DCHS2, LOC100506974, DUSP22, SEC61G, LRAT,
CDRT7, RBM46, CARD17P, CASP1, CARD16, CARD18, ANAPC10, OTUD4, ABCE1, ARHGAP44, MIR4692, ATG16L2, RCVRN, VSTM2A-OT1, VSTM2A, GLP2R, STX8, RNU6-16P, ADAP1, AIM2, SPTA1, CBR4, CFAP52, MYH13, POU4F2,
SLC10A7, GRM5-AS1, ATM, TMEM238L, MIR4731, PMP22, IFI16, PRSS48, DDI1, FHIP1A, PIRT, MIR3166, FRG1, GRM5, GATB, CD1E, OR6P1, OR10X1, OR10Z1, OR6N1, OR6N2, ARFIP1, SLC34A2, USP43, LRRC18,
FCRL5, CD5L, LOC100287846, PDGFD, TNFRSF13B, ZNF286A, CPE, SHISA6, FCRL4, MIR578, MYH2, MYH1, MYH8, TRIML1, MYH4, MIR4693, TRIML2, FHDC1, EXOC6B, OR6K2, MIR4275, RGPD3, PLGLA, OR6K3, OR6K6,
TMEM220, RAB38, MYH3, PYHIN1, SCO1, MAGOH2P, ADPRM, LINC01060, DHRS7C, SMIM20, OR6Y1, TIGD4, LINC01446, HSP90AA4P, DNAH9, ECRG4, GABRA4, UXS1, SEL1L3, FCRL1, CHST10, KCNIP4-IT1, SFRP2, HOOK3, RNF175,
ZFP42, GABRB1, LONRF2, LOC100506272, PPARGC1A, SOD3, CHRNB3, CHRNA6, FCRL2, TBC1D19, FCRL3, HS3ST3A1, OR10K1, OR10R2, CCDC149, CCKAR, SPR, STIM2, TVP23C, N4BP2, LCE5A, CRCT1, RNF170, MIR4469, RASL11B,
THAP1, ARL9, LINC00273, SRP72, PPAT, AASDH, PAICS, RBPJ, SCFD2, LINC01618, EGFR-AS1, TBC1D1, HGSNAT, POTEA, GBA3, POMK, FNTA, RBM47, MIR4802, C10orf71, C10orf71-AS1, LOC344967, OR10T2, MNDA, ALMS1,
ANKRD30BP2, OR10K2, DCLK2, ACTR10, DHX15, MIR573, ADGRA3, ERVMER34-1, CHRNA9, LOC100505912, LOC285423, EED, HIKESHI, EGR4, SPMAP2L, TPRKB, KPRP, LCE1F, LCE1D, LCE1E, LCE1C, NAT8, NAT8B, LGI2, KCTD8,
MIR4449, SNORA26, DANCR, ST6GAL2, CEP135, KPLCE, COMMD8, LINC00670, ANAPC4, PDS5A, RHOH, DNAAF10, CYP26B1, HOPX, HK2, DUSP11, NSUN7, ALMS1P1, LOC100506827, SEPSECS-DT, TEX261, ANKRD53, EGFR, OCIAD2, ZNF18,
NFXL1, CNGA1, DRGX, EIF2AK3, SEPSECS, SLC6A10PB, NTN1, STAMBP, PGBD3, ERCC6, C2orf78, LCE2A, LCE4A, LCE2C, LCE2B, LCE2D, CRACD, LINC01104, MAP2K4, LOC647208, TP53TG3B, TP53TG3C, ANGPTL5, LCE3E, STARD7,
CFAP300, RELL1, ZCCHC4, MRPS9, USP46-DT, USP46, CEP126, FIGLA, BMP10, TMEM182, SLC67A2, EXOC1, ADRA2B, ASTL, DUSP2, MIR4300, SMIM19, SLC6A10P, NMS, OR7E91P, PI4K2B, ARHGAP25, COX10, PNO1, PPP3R1,
FOXI3, CLEC4F, TGFBRAP1, MIR1255B1, TRIM43, VAX2, CORIN, PTCHD4, ATP6V1B1, SPMIP9, SLC10A4, ZAR1, NWD2, FRYL, OCIAD1, ARAP2, CHAT, SLC18A3, LYG2, LCE3D, LCE3A, LCE3B, LCE3C, LINC00342, LRRC66,
SPATA18, SGCB, FIP1L1, NIPAL1, PTTG2, KLF3-AS1, TBC1D8, PDCL3, FAM114A1, CD207, TLR10, TLR1, TLR6, MIR574, ANKRD36C, CWH43, MIR5591, KLF3, MIR744, IL18RAP, MIR4772, SLC9A2, TLR2, TXK, NRXN1,
ATP10D, IL18R1, LOC643085, TMEM131, MIR4801, LOC401127, SLFN5, ZAP70, LOC644145, SPINK2, GPAT2, FAHD2CP, IL33R, PGCKA1, FCHSD2, GPR45, UGDH-AS1, RFX8, SMIM14, PCDH7, GNPDA2, MRPL30, CDRT15P1, DCUN1D4, RPL31,
LNX1, KLB, UBE2K, LOC390705, LOC100507221, TP53TG3D, IL36R, LNX1-AS1, CRACDL, IGFBP7-AS1, KIT, RPL9, FSHR, LIAS, SLC9A4, MIR1269B, LARP4B, LOC100507073, COX10-DT, IL1R1, TVP23C-CDRT4, LOC285000, LOC100130502, LOC100506286, MITD1,
PEMT, SLAIN2, TP53TG3, REST, UGDH, MXD1, PDCL2, NMU, LNX1-AS2, ATL2, TEC, RIPK3, TMEM132E, FLJ41757, SIX2, THADA, GUF1, RHOQ, YIPF7, TSGA10, IGFBP7, VRK2, PIGF, SIX3, CRIPT,
DENND4B, DRC3, CRTC2, TMEM132E-DT, SLC39A1, SIX3-AS1, ATPAF2, LINC01118, LOC100289290, KDR, LINC00200, MIR4433A, SOCS5, FBXO11, MSH6, LINC01126, NOA1, POLR2B, ATP6V1E2, PREPL, MGAT4A, ZFP36L2, RPL21P44, UNC50, ABCG5,
TMEM165, CLOCK, COA5, CAMKMT, C2orf15, LIPT1, PPP1R21, LINC01127, RMDN2, GCFC2, FOXN2, IL1R2, LOC100506235, EVA1A, FITM1, EMC9, PSME2, PSME1, PDGFRA, PITRM1-AS1, DCAF11, RNF31, SRD5A3-AS1, LOC100506486, VWA3B,
NUP43, PCK2, NRL, GID4, MRPL19, DRG2, CBLN3, MIR4431, GALM, PPP4R3B, CREB3L4, RAB13, JTB, PITRM1, KHNYN, LINC01119, LRPPRC, ADARB2-AS1, PRKCE, CARMIL3, STON1-GTF2A1L, STON1, OXER1, FANCL, HAAO,
MCFD2, SNRNP27, GMCL1, SLC8A1, LINC01122, ABCG8, NFATC4, TMEM247, SLC3A1, RPS27, ASB3, SDR39U1, PNPT1, GSX2, EPAS1, GRAP, HNRNPLL, LOC100131131, CFAP36, INPP4A, GPR75-ASB3, DHRS4, DHRS4-AS1, PPM1B, CPNE6,
ZNF827, SLC8A1-AS1, TBC1D26, SRD5A3, SMCR5, MYO15A, NPAS2, NYNRIN, RAI1, MIR33B, TOM1L2, LINC00700, GTF2A1L, PELI1, UBTF, TOP3A, SLC4A1, THUMPD2, SRSF7, SPECC1, SLC1A4, TTC7A, ATXN7L3, CYP1B1-AS1, DHRS4L1,
MIR4291, SREBF1, TMUB2, ASB16-AS1, ASB16, HROB, SERTAD2, LOC100507131, RASD1, DHRS4L2, PFKP, CHIC2, CCL18, CLHC1, CNGA3, RPS27A, MIR4434, CDKL4, MTIF2, AFTPH, CALM2, PRORSD1P, CCDC88A, GEMIN6, SMCR8,
B3GNT2, MIR5192, MIEF2, UGP2, TMEM178A, CYP1B1, FLII, KCNK12, EML6, EFEMP1, VPS54, ALKBH5, LLGL1, LGALSL, LOC728819, LOC339807, LINC01121, MSH2-OT1, SRBD1, SNORD3B-1, SNORD3B-2, LOC79999, GRAPL, SNORD3D, SNORD3A,
SNORD3C, LOC388436, MIR208A, DYNC2LI1, PSME4, MIR3682, GPR75, CHAC2, ERLEC1, MTA3, LHCGR, TMEM11, ACYP2, LOC375196, TSPYL6, ARHGEF33, SPTBN1, PLEKHH2, G6PC3, TMEM101, NAGS, LSM12, PYY, HDAC5, SOS1,
ADARB2, BARX1, DHRS7B, MIR548H3, RPL23AP32, FEZ2, CDRT4, USP22, MIR5698, LRRC37A4P, NCOR1, SOS1-IT1, DHX57, STARD10, TTC19, ZNF287, LOC100134173, ARF2P, LINC02210, LOC644172, NDUFAF8, SLC38A10, CDC42EP3, MED9, EPN2,
CMA1, LGALS9B, CDRT15L2, KRT16P3, TEPSIN, LOC100507006, COMMD1, STPG4, NATD1, MAP4K3, MTRNR2L1, SNHG29, SNORD49B, SNORD49A, SNORD65, EPN2-IT1, CIMIP6, KCNG3, EPN2-AS1, MORN2, SHMT1, ZNF311, LRRC75A, CCDC85A, KLF6,
B9D1, LOC400958, COX7A2L, TEKT3, CDRT15P2, TRPV2, BCL11A, MEIS3P1, MFAP4, MAPK7, RTN4, MIR1180, CCT4, BCYRN1, EML4, APBB2, KDM5A, CCDC144BP, LOC728730, GZMB, ZNF286B, FOXO3B, FLJ36000, ZNF624, WDPCP,
LINC00309, PLEKHM1, CTSG, GZMH, KHDRBS2, LINC00482, TMEM105, LGALS9C, KRT17P5, USP32P2, FAM106A, EPCAM, MIR1288, EVPLL, PPY, SLC5A10, MSH2, NT5M, TBC1D28, MIR559, CCDC144CP, LGSN, LOC100129434, MIR4315-1, DBIL5P2,
SACK1G, PLD6, FLCN, ARHGAP27, ZSWIM7, LINC02898, PTPDC1, PIGL, TRIM16L, MIR4432, ADORA2B, FAM161A, MDH1, EDNRA, CCL4L1, CCL4L2, CCL3L1, TBC1D3C, TBC1D3H, ADD2, FBXW10, TVP23B, UBB, LOC388942, PRPSAP2,
CENPV, LOC100506047, CCDC144NL, NUP210L, RHBDL3, FAM215A, MIR4740, LOC100507520, LOC100130370, SLC7A7, CCL3, COPS3, CCL4, LOC100132215, OTX1, EXOC5, LINC02603, MPRIP, MRPL52, C21orf91, C21orf91-OT1, ADGRF4, RNF112, PKDCC, PAPOLG,
AP5M1, LINC03147, SUPT16H, CHD8, SNORD8, SNORD9, MIR217, FZD2, MIR216B, MIR216A, NPTX1, TMEM253, ZNF219, OPN5, DAD1, PHF3, PTP4A1, MIRLET7F1, MIRLET7A1, MIRLET7D, XPO1, ABHD4, HHIP, LOC100132077, NUTM2F,
ZNF169, LOC728026, ARHGEF40, FAM27E5, RPGRIP1, CASP5, MLLT10P1, KRT32, OXA1L, FRG1BP, KRT13, USP32P1, FAM106C, OTX2, MTRNR2L9, LOC100134091, CCDC144A, LINC00641, ALDH3A1, MIRLET7C, MIR99A, EHBP1, RAB2B, CXADR, OTX2-AS1,
BAHCC1, C17orf75, SNORA70B, SLC47A1, QTGAL, LOC100505782, TMEM154, KCNJ18, LOC100129636, OR2W1, OR2B3, HNRNPC, KRT31, KRT37, KRT38, CD2AP, KRT35, MAP2K3, KRT36, SNORA59B, NAA30, KCNJ12, KRTAP17-1, KRTAP16-1, TMEM260,
CEP131, USP34, LINC02693, TOX4, KRT20, AKAP10, ADGRF2P, RNASE7, MIR3156-3, KRT12, BTG3, KRT34, LOC100653049, KRT33A, MAPT, KRT33B, RNASE8, MIR632, REL, KRT16P2, REL-DT, METRNL, ULK2, LOC100128356, FLJ43681,
LOC100505909, PSMD11, TPPP2, RNASE13, MIR99AHG, SNX7, NDRG2, LOC100288420, ZNF207, KRT10-AS1, PELI2, SLC47A2, METTL3, CRHR1, GATAD2B, STH, KRT10, OR5AU1, TNFRSF21, PLPPR5, PUS10, KRT23, AHSA2P, KRT28, PEX13,
BAIAP2, CNRIP1, DEMA1, MAPT-AS1, MIR125B2, ALDH3A2, YAP1, POTED, KIAA0586, SALL2, LMTK1, SPPL2C, DLG2, LINC00871, SGSH, SLC26A11, SANBR, CDK5R1, OR10G2, OR10G3, PVALEF, LOC339803, OR4E2, CARD14, MIR4522,
CBX2, LOC100507494, KANSL1, MIR1250, WSB1, GPR61, CCDC40, MAPT-IT1, KRT26, SYPL2, ATXN7L2, PSMA5, MIR3186, CYB561D1, MIR1268B, GAA, LIPI, LINC01549, EIF4A3, CBX8, OR4K14, MIR338, KRT27, MIR657, MIR3065,
SORT1, CBX4, KRTAP1-1, KRTAP3-1, KRTAP2-1, KRTAP1-3, KRTAP1-5, RBM11, KRTAP2-2, GPR142, MYBPHL, KRT39, LOC441956, KRT25, AMIGO1, FSCB, PCNX4, ENPP7, TBC1D16, NSF, LOC400620, LOC100507513, KRTAP3-2, KRTAP3-3, SLC39A2,
OR6S1, METTL17, DHRS7, APEX1, OSGEP, KLHL33, MAPK1IP1L, KRT40, KRTAP2-3, GGTLC1, CEP295NL, PIP4P1, ELAPOR1, GNAI3, SOCS4, ALG10B, BTBD17, ANKRD20A11P, ATG14, SYNDIG1, PSRC1, TIMM9, FGF10, RNASE12, FBXO34,
OR4K17, RTN1, RN7SL1, RNASE4, ANG, RPS29, RNASE2, LOC644838, OR4N5, EDDM3A, CFAP276, SIX1, ANXA4, FLJ45832, LASP1NB, LRRC37A11P, KRT24, DACT1, AMPD2, GSTM4, GNAT2, MIR197, PNP, MIR4739, LINC02078,
EDDM3B, OR4K13, OR4L1, HEATR5A, MIR548Y, CSF1, OR11G2, LRRC9, FBXO47, CELSR2, TMEM17, GSTM2, RNASE1, OR4K15, ABCC13, LINC00648, TBPL2, PRPF38B, SLFN11, LOC100294341, OR11H6, OR11H4, TBC1D3P5, PRKCH, WNT9B,
SIX6, LOC100131347, SCARNA2, MNAT1, HSPA13, LINC03033, TMEM167B, SMARCE1, TOMM20L, PPM1A, RNASE11, CDC27, HENMT1, SARS1, CDC50B, EPX, DLGAP5, GSTM5, EEIG2, GSTM1, CASP12, FNDC7, EPS8L3, WNT3, GSTM3,
RNASE6, LINC00469, SIX4, WWC2, WDHD1, SLC38A12, LRRC37A2, ARL17A, RN7SL2, ARID4A, TRIM9, PLXDC1, PSMA3, PSMA3-AS1, FLJ33581, GCH1, RNASE10, MIR4308, KTN1-AS1, MYH6, LOC643733, PTGER2, MKS1, SAMD4A, RNASE3,
TRMT5, AKAP1, GRXCR1, ARF6, USP25, SLC38A6, ACSS1, APMAP, PTGDR, GRIN2C, FDXR, KTN1, LOC100506473, LPO, HIF1A, MEIS1, HIF1A-AS2, DDHD1, KRT222, RPRML, TIMP2, GET4, CASP4, FAT3, RNASE9,
MYL4, NUBPL, LGALS3, L3HYPDH, GPR135, HNF1B, LOC100506446, TMX1, ARHGAP5, TMEM94, TACR1, IZUMO1R, CASKIN2, SAMSN1-AS1, PNN, ARHGAP5-AS1, TSEN54, ITGB3, RPL13AP3, EFCAB13, SNAPC1, LINC00520, C14orf39, DTD2, SLC4A11,
AKNAD1, TAF13, LOC388813, LOC100507351, NRIP1, SUN1, CST7, RSAD1, TRAPPC6B, JKAMP, SAMSN1, BMP4, SPATA42, LLGL2, RNASE2CP, ITPA, MIR5580, CCDC81, ANKRD49, PANX1, STXBP3, DNAAF9, PYGL, EGLN3, MRE11,
CDKN3, GPSM2, GPR83, FADS6, MIR548L, FERMT2, LOC100288778, FAM138D, CEBPE, IQSEC3, GPR33, POTEG, DAAM1, GEMIN2, GMFB, CNIH1, DDRGK1, MIR142, MIR4736, CLCC1, CD93, CCDC175, TBX21, MIR5586, WDR47,
LINC00511, VSX1, MED17, OSBPL7, TSPOAP1, MYCBPAP, DNAAF5, ABHD12B, LOC284798, ENTPD6, PDYN, VSTM5, SEC23A, HEPHL1, SOS2, SLC6A12, CCL3L3, TBC1D3B, SLC6A13, OR4D2, C11orf97, SLC25A21, MPO, MRPL10, LINC00640,
EPN3, LZTS3, VCPKMT, SSTR1, LRRC46, CGRRF1, PAX9, SIRPA, FOLR1, SOX9-AS1, PHOX2A, INPPL1, FOLR3, FASTKD5, SP6, LOC574538, SCRN2, LINC00656, SFTA3, PYGB, NIN, OR4D1, SLC25A21-AS1, FAM182B, FOXA1,
MSX2P1, UBOX5, KCNH6, CDS2, FOLR2, MTNR1B, CST9, SPTSSA, PCNA, PCNA-AS1, MIPOL1, LASP1, PIWIL4, UBOX5-AS1, LINC01431, NXT1, TMEM230, GZF1, BKGD, CST11, CSTL1, SNORA8, SNORA1, SNORA18, MIR1304,
SNORA40, TAF1D, SNORD6, SNORD5, CST9L, LOC100505664, SNORA32, SOX9, TGM6, CST2, NAPB, TTC6, CST3, SLC23A2, CDC25B, SPEF1, NKX2-8, CENPB, SNORD1A, SNORD1B, SNHG16, ST6GALNAC2, SRSF8, SMOX, C17orf67,
LINC01005, CNTN5, ACE, LOC388780, LINC00639, MAVS, CST5, SCARNA9, SNORA25, NKX2-1, LOC100289308, CST1, CST8, NINL, CST13P, FUT4, ZNF727, ENDOD1, PANK2, TGM3, LRRC37A3, SNORD1C, PRCD, RNF126P1, CEP295,
NKX2-1-AS1, TYR, PRND, PCTP, ABHD12, TSPOAP1-AS1, CST4, LOC100129620, C11orf65, DGKE, MIR103B2, MIR103A2, SLC20A2, RASSF2, PRNT, NPAS3, SNRPB, LINC01588, CLEC14A, SNORD119, TRIM25, MIR3614, THBD, CYGB, FOLH1B,
MIR1261, MIR4315-2, PSMF1, LINC00658, EAPP, PLEKHM1P1, RNU1-27P, ARHGAP42, MTVR2, SCPEP1, COIL, TMEM74B, CSNK2A1, NANP, TRIM77, ATRN, LINC00654, RSPO4
